GO term: fructoselysine catabolic process
Species: Escherichia coli K-12
Database: Gene Ontology annotations
Description: The chemical reactions and pathways resulting in the breakdown of fructoselysine.
Identifier: GO:1901281
Synonyms: fructosyllysine breakdown; fructosyllysine catabolic process; fructosyllysine catabolism; fructosyllysine degradation
Parent terms: is a fructosamine catabolic process; is a fructoselysine metabolic process; is a carboxylic acid catabolic process
Aspect: biological process
Evidence codes: IMP mutant phenotype

Genes annotated directly (1):
- frlA (fructoselysine/psicoselysine transporter): acts upstream of or within, IMP PMID:14641112
